# GPI anchor biosynthetic process

Organism: Sus scrofa
Source: Gene Ontology annotations
Aspect: biological process
Evidence codes: IBA biological aspect of ancestor; IEA electronic annotation; ISS sequence or structural similarity

The chemical reactions and pathways resulting in the formation of a glycosylphosphatidylinositol (GPI) anchor that attaches some membrane proteins to the lipid bilayer of the cell membrane. The phosphatidylinositol group is linked via the C-6 hydroxyl residue of inositol to a carbohydrate chain which is itself linked to the protein via an ethanolamine phosphate group, its amino group forming an amide linkage with the C-terminal carboxyl of the protein. Some GPI anchors have variants on this canonical linkage.

Genes annotated directly (1):
- DPM1 (dolichyl-phosphate mannosyltransferase subunit 1, catalytic): involved in, ISS; IEA

Genes annotated directly: involved in, IBA (5):
A0A8W4F6H6, ARV1, LOC110256448, PGAP2, PIGZ

Genes annotated directly: involved in, IEA; IBA (10):
- PGAP4 (post-GPI attachment to proteins GalNAc transferase 4)
- PIGA (phosphatidylinositol glycan anchor biosynthesis class A)
- PIGF (phosphatidylinositol glycan anchor biosynthesis class F)
- PIGH (phosphatidylinositol glycan anchor biosynthesis class H)
- PIGN (phosphatidylinositol glycan anchor biosynthesis class N)
- PIGO (phosphatidylinositol glycan anchor biosynthesis class O)
- PIGP (phosphatidylinositol glycan anchor biosynthesis class P)
- PIGQ (phosphatidylinositol glycan anchor biosynthesis class Q)
- PIGV (phosphatidylinositol glycan anchor biosynthesis class V)
- PIGW (phosphatidylinositol glycan anchor biosynthesis class W)

Genes annotated directly: involved in, IEA (10):
- DPM2 (dolichyl-phosphate mannosyltransferase subunit 2, regulatory)
- MPPE1 (metallophosphoesterase 1)
- PGAP3 (post-GPI attachment to proteins phospholipase 3)
- PIGC (phosphatidylinositol glycan anchor biosynthesis class C)
- PIGG (phosphatidylinositol glycan anchor biosynthesis class G)
- PIGK (phosphatidylinositol glycan anchor biosynthesis class K)
- PIGL (phosphatidylinositol glycan anchor biosynthesis class L)
- PIGS (phosphatidylinositol glycan anchor biosynthesis class S)
- PIGU (phosphatidylinositol glycan anchor biosynthesis class U)
- PIGX (phosphatidylinositol glycan anchor biosynthesis class X)

Identifier: GO:0006506
Synonyms: glycosylphosphatidylinositol biosynthesis; glycosylphosphatidylinositol biosynthetic process; GPI anchor anabolism; GPI anchor biosynthesis; GPI anchor formation; GPI anchor synthesis
Parent terms: is a GPI anchor metabolic process; is a glycolipid biosynthetic process; is a glycerophospholipid biosynthetic process; part of GPI anchored protein biosynthesis
